Organism: Mus musculus
Source: Gene Ontology annotations
Aspect: biological process
Evidence codes: IEA electronic annotation; ISO sequence orthology

Genes annotated directly (1):
- Terf1 (telomeric repeat binding factor 1): involved in, IEA; ISO

GO term: negative regulation of establishment of protein localization to telomere
Any process that stops, prevents or reduces the frequency, rate or extent of establishment of protein localization to telomere.
Identifier: GO:1904850
Synonyms: down regulation of establishment of protein localisation to telomere; down regulation of establishment of protein localization to chromosome, telomeric region; down regulation of establishment of protein localization to telomere; down-regulation of establishment of protein localisation to telomere; down-regulation of establishment of protein localization to chromosome, telomeric region; down-regulation of establishment of protein localization to telomere
Parent terms: is a regulation of establishment of protein localization to telomere; is a negative regulation of establishment of protein localization
Regulates: negatively regulates establishment of protein localization to telomere
